medium-chain fatty acid catabolic process
Mus musculus, Gene Ontology annotations

The chemical reactions and pathways resulting in the breakdown of a medium-chain fatty acid. A medium-chain fatty acid has an aliphatic tail containing 6 to 12 carbons.

Identifier: GO:0051793
Synonyms: medium chain fatty acid catabolic process; medium chain fatty acid catabolism; medium-chain fatty acid breakdown; medium-chain fatty acid catabolism; medium-chain fatty acid degradation
Parent terms: is a fatty acid catabolic process; is a medium-chain fatty acid metabolic process
Aspect: biological process
Evidence codes: IBA biological aspect of ancestor; IEA electronic annotation; IMP mutant phenotype; ISO sequence orthology

Genes annotated directly (3):
- Abhd2 (abhydrolase domain containing 2): involved in, IBA
- Acadm (acyl-Coenzyme A dehydrogenase, medium chain): acts upstream of or within, IMP PMID:16121256 | involved in, IBA; ISO; IEA
- Abhd3 (abhydrolase domain containing 3): involved in, IBA
